regulation of innate immune response
Danio rerio, Gene Ontology annotations

Any process that modulates the frequency, rate or extent of the innate immune response, the organism's first line of defense against infection.

Identifier: GO:0045088
Parent terms: is a regulation of response to biotic stimulus; is a regulation of defense response; is a regulation of response to external stimulus; is a regulation of immune response
Regulates: regulates innate immune response
Child terms with annotated genes: regulation of complement activation, lectin pathway (3); regulation of natural killer cell mediated immunity (5); positive regulation of innate immune response (46); negative regulation of innate immune response (12); regulation of response to type II interferon (4); regulation of type I interferon-mediated signaling pathway (7); regulation of pattern recognition receptor signaling pathway (26)
Aspect: biological process
Evidence codes: IBA biological aspect of ancestor; IEA electronic annotation; IMP mutant phenotype; ISS sequence or structural similarity

Genes annotated directly (8):
- cd248a (CD248 molecule, endosialin a): acts upstream of or within, IMP PMID:36119065
- cd248b (CD248 molecule, endosialin b): acts upstream of or within, IMP PMID:36119065
- gch1 (GTP cyclohydrolase 1): acts upstream of or within, IMP PMID:34876467
- ifi35 (interferon induced protein 35): involved in, IEA
- n4bp1 (nedd4 binding protein 1): involved in, ISS
- samhd1a (SAM domain and HD domain 1a): acts upstream of or within, IMP PMID:25672750 | involved in, ISS; IBA
- si:ch73-236c18.8 (si:ch73-236c18.8): involved in, IBA
- si:ch73-236c18.9 (si:ch73-236c18.9): involved in, IBA

Further genes annotated to more specific terms (78):
- zdhhc12a (zDHHC palmitoyltransferase 12a)
- illr3 (immune-related, lectin-like receptor 3)
- zdhhc12b (zDHHC palmitoyltransferase 12b)
- mettl3 (methyltransferase like 3)
- si:ch211-215k15.4 (si:ch211-215k15.4)
- abhd8b (abhydrolase domain containing 8b)
- cav1 (caveolin 1)
- zdhhc18a (zDHHC palmitoyltransferase 18a)
- si:ch73-359m17.2 (si:ch73-359m17.2)
- slc15a2 (solute carrier family 15 member 2)
- otud4 (OTU deubiquitinase 4)
- tlr4bb (toll-like receptor 4b, duplicate b)
- pik3r6b (phosphoinositide-3-kinase regulatory subunit 6b)
- zdhhc5b (zDHHC palmitoyltransferase 5b)
- tlr8b (toll-like receptor 8b)
- tlr4ba (toll-like receptor 4b, duplicate a)
- gramd4b (GRAM domain containing 4b)
- parp14rs1 (poly(ADP-ribose) polymerase family member 14-related sequence 1)
- tlr21 (toll-like receptor 21)
- rnf185 (ring finger protein 185)
- tlr22 (toll-like receptor 22)
- nek7 (NIMA-related kinase 7)
- zdhhc1 (zDHHC palmitoyltransferase 1)
- caspa (caspase a)
- si:ch1073-376c22.1 (si:ch1073-376c22.1)
- tlr20.2 (toll-like receptor 20, tandem duplicate 2)
- cgasa (cyclic GMP-AMP synthase a)
- parp1 (poly (ADP-ribose) polymerase 1)
- myd88 (MYD88 innate immune signal transduction adaptor)
- trim33l (tripartite motif containing 33, like)
- ythdf2 (YTH N6-methyladenosine RNA binding protein F2)
- tlr4al (toll-like receptor 4a, like)
- nlrp1 (NLR family pyrin domain containing 1)
- sting1 (stimulator of interferon response cGAMP interactor 1)
- tlr5a (toll-like receptor 5a)
- mapk8b (mitogen-activated protein kinase 8b)
- cadm1a (cell adhesion molecule 1a)
- rnf115b (ring finger protein 115b)
- parp9 (poly(ADP-ribose) polymerase family member 9)
- mavs (mitochondrial antiviral signaling protein)
- cactin (cactin)
- cnbpb (CCHC-type zinc finger, nucleic acid binding protein b)
- pycard (PYD and CARD domain containing)
- il15l (interleukin 15, like)
- akirin2 (akirin 2)
- ecsit (ECSIT signaling integrator)
- nlrx1 (NLR family member X1)
- fadd (Fas associated via death domain)
- pias4a (protein inhibitor of activated STAT, 4a)
- zdhhc18b (zDHHC palmitoyltransferase 18b)
- nod1 (nucleotide-binding oligomerization domain containing 1)
- lgr4 (leucine rich repeat containing G protein-coupled receptor 4)
- usp4 (ubiquitin specific peptidase 4)
- si:dkey-237j10.2 (si:dkey-237j10.2)
- tlr2 (toll-like receptor 2)
- ninj1 (ninjurin 1)
- si:dkey-10c21.1 (si:dkey-10c21.1)
- tirap (toll-interleukin 1 receptor (TIR) domain containing adaptor protein)
- gpatch3 (G-patch domain containing 3)
- stmp1 (short transmembrane mitochondrial protein 1)
- cptp (ceramide-1-phosphate transfer protein)
- tnfaip3 (tumor necrosis factor, alpha-induced protein 3)
- atad5b (ATPase family AAA domain containing 5b)
- abhd8a (abhydrolase domain containing 8a)
- gramd4a (GRAM domain containing 4a)
- sarm1 (sterile alpha and TIR motif containing 1)
- lats2 (large tumor suppressor kinase 2)
- nlrp3 (NLR family pyrin domain containing 3)
- otop1 (otopetrin 1)
- rasgrp4 (RAS guanyl releasing protein 4)
- zdhhc5a (zDHHC palmitoyltransferase 5a)
- tlr20f (toll-like receptor 20f)
- caspb (caspase b)
- lacc1 (laccase domain multifunctional purine nucleosidase 1)
- acod1 (aconitate decarboxylase 1)
- tlr9 (toll-like receptor 9)
- chadla (chondroadherin like a)
- supt5h (SPT5 homolog, DSIF elongation factor subunit)
